GO term: positive regulation of translational initiation
Species: Caenorhabditis elegans
Database: Gene Ontology annotations
Description: Any process that activates or increases the frequency, rate or extent of translational initiation.
Identifier: GO:0045948
Synonyms: up regulation of translational initiation; up-regulation of translational initiation; upregulation of translational initiation
Parent terms: is a regulation of translational initiation; is a positive regulation of translation
Regulates: positively regulates translational initiation
Aspect: biological process
Evidence codes: IBA biological aspect of ancestor

Genes annotated directly (1):
- daz-1 (DAZ protein 1): involved in, IBA
